Set: Congenital Myasthenic Syndromes
Species: Homo sapiens
Database: Harmonizome dataset DisGeNET Gene-Disease Associations
Link: https://www.disgenet.org/browser/0/1/0/C0751883
Set type: disease
Association: gene-disease associations curated from genetic association studies
Measurement: genetic association by data aggregation from genome-wide association and other genetic association studies

Genes (21):
AGRN, AK9, ALG14, ALG2, CHRNB1, CHRND, CHRNG, COL13A1, DAP, DPAGT1, GFPT1, LRP4, MYO9A, PREPL, SCN4A, SLC18A3, SLC25A1, SLC5A7, SNAP25, SYT2, VAMP1
